GO term: spermine transmembrane transport
Species: Saccharomyces cerevisiae S288C
Database: Gene Ontology annotations
Description: The process in which spermine is transported across a membrane.
Identifier: GO:1903710
Parent terms: is a spermine transport; is a polyamine transmembrane transport
Aspect: biological process
Evidence codes: IEA electronic annotation

Genes annotated directly: involved in, IEA (4):
TPO1, TPO2, TPO3, TPO4
